Organism: Homo sapiens
Source: Harmonizome dataset Pathway Commons Protein-Protein Interactions
Set type: interacting protein
Association: protein-protein associations from low-throughput or high-throughput protein-protein interaction data
Measurement: association by data aggregation

Genes (113):
- SHC1 (SHC adaptor protein 1)
- PTPRA (protein tyrosine phosphatase receptor type A)
- VGLL4 (vestigial like family member 4)
- LYZ (lysozyme)
- TUBB4B (tubulin beta 4B class IVb)
- DARS1 (aspartyl-tRNA synthetase 1)
- LCP2 (lymphocyte cytosolic protein 2)
- DNM2 (dynamin 2)
- CNOT1 (CCR4-NOT transcription complex subunit 1)
- CHGB (chromogranin B)
- UBR4 (ubiquitin protein ligase E3 component n-recognin 4)
- HNRNPK (heterogeneous nuclear ribonucleoprotein K)
- TIRAP (TIR domain containing adaptor protein)
- EPHA8 (EPH receptor A8)
- ITCH (itchy E3 ubiquitin protein ligase)
- DAPK1 (death associated protein kinase 1)
- SKAP2 (src kinase associated phosphoprotein 2)
- TCF25 (TCF25 ribosome quality control complex subunit)
- CIMIP4 (ciliary microtubule inner protein 4)
- FYB1 (FYN binding protein 1)
- CKAP2 (cytoskeleton associated protein 2)
- SPTAN1 (spectrin alpha, non-erythrocytic 1)
- KRT33A (keratin 33A)
- HSPA8 (heat shock protein family A (Hsp70) member 8)
- SPTBN1 (spectrin beta, non-erythrocytic 1)
- HSP90AB1 (heat shock protein 90 alpha family class B member 1)
- GPBP1L1 (GC-rich promoter binding protein 1 like 1)
- POLR2M (RNA polymerase II subunit M)
- BAG1 (BAG cochaperone 1)
- BABAM2 (BRISC and BRCA1 A complex member 2)
- BLOC1S5 (biogenesis of lysosomal organelles complex 1 subunit 5)
- SOS2 (SOS Ras/Rho guanine nucleotide exchange factor 2)
- C9orf163 (chromosome 9 putative open reading frame 163)
- FUS (FUS DNA/RNA binding protein)
- CBL (Cbl proto-oncogene)
- INPPL1 (inositol polyphosphate phosphatase like 1)
- NCKIPSD (NCK interacting protein with SH3 domain)
- NUDT16L1 (nudix hydrolase 16 like 1)
- TFG (trafficking from ER to golgi regulator)
- DBN1 (drebrin 1)
- STUB1 (STIP1 homology and U-box containing protein 1)
- BCR (BCR activator of RhoGEF and GTPase)
- SNX21 (sorting nexin family member 21)
- MATK (megakaryocyte-associated tyrosine kinase)
- ABL1 (ABL proto-oncogene 1, non-receptor tyrosine kinase)
- CLVS1 (clavesin 1)
- NAP1L1 (nucleosome assembly protein 1 like 1)
- DNAJA1 (DnaJ heat shock protein family (Hsp40) member A1)
- HSPG2 (heparan sulfate proteoglycan 2)
- VGF (VGF nerve growth factor inducible)
- ASAP1 (ArfGAP with SH3 domain, ankyrin repeat and PH domain 1)
- BAG5 (BAG cochaperone 5)
- BTK (Bruton tyrosine kinase)
- FGFR2 (fibroblast growth factor receptor 2)
- KRT36 (keratin 36)
- DNM3 (dynamin 3)
- EGFR (epidermal growth factor receptor)
- CDC37 (cell division cycle 37, HSP90 cochaperone)
- PAK4 (p21 (RAC1) activated kinase 4)
- GRB2 (growth factor receptor bound protein 2)
- PSTPIP2 (proline-serine-threonine phosphatase interacting protein 2)
- CLPX (caseinolytic mitochondrial matrix peptidase chaperone subunit X)
- ARAP1 (ArfGAP with RhoGAP domain, ankyrin repeat and PH domain 1)
- LMAN1L (lectin, mannose binding 1 like)
- NEK1 (NIMA related kinase 1)
- TUBB (tubulin beta class I)
- PIK3R1 (phosphoinositide-3-kinase regulatory subunit 1)
- GNAZ (G protein subunit alpha z)
- KIAA1217 (KIAA1217)
- GAK (cyclin G associated kinase)
- FOXP1 (forkhead box P1)
- BAG3 (BAG cochaperone 3)
- PDCD4 (programmed cell death 4)
- RSU1 (Ras suppressor protein 1)
- SNX9 (sorting nexin 9)
- CCT2 (chaperonin containing TCP1 subunit 2)
- LRRK2 (leucine rich repeat kinase 2)
- TRMT112 (tRNA methyltransferase activator subunit 11-2)
- CDC42EP3 (CDC42 effector protein 3)
- ECHS1 (enoyl-CoA hydratase, short chain 1)
- ACTN4 (actinin alpha 4)
- CBLB (Cbl proto-oncogene B)
- S100A8 (S100 calcium binding protein A8)
- CTTN (cortactin)
- CUL3 (cullin 3)
- CD2AP (CD2 associated protein)
- PIK3R2 (phosphoinositide-3-kinase regulatory subunit 2)
- UBASH3B (ubiquitin associated and SH3 domain containing B)
- FKBP5 (FKBP prolyl isomerase 5)
- PAK6 (p21 (RAC1) activated kinase 6)
- MAP4K1 (mitogen-activated protein kinase kinase kinase kinase 1)
- CCL21 (C-C motif chemokine ligand 21)
- NEDD4 (NEDD4 E3 ubiquitin protein ligase)
- SCEL (sciellin)
- UBC (ubiquitin C)
- PTPN11 (protein tyrosine phosphatase non-receptor type 11)
- INPP5D (inositol polyphosphate-5-phosphatase D)
- DYNC1H1 (dynein cytoplasmic 1 heavy chain 1)
- VAPA (VAMP associated protein A)
- SOS1 (SOS Ras/Rac guanine nucleotide exchange factor 1)
- RET (ret proto-oncogene)
- ABRAXAS2 (abraxas 2, BRISC complex subunit)
- CD2BP2 (CD2 cytoplasmic tail binding protein 2)
- RPLP1 (ribosomal protein lateral stalk subunit P1)
- GAB1 (GRB2 associated binding protein 1)
- BAG2 (BAG cochaperone 2)
- FLT4 (fms related receptor tyrosine kinase 4)
- CAD (carbamoyl-phosphate synthetase 2, aspartate transcarbamylase, and dihydroorotase)
- RIMS1 (regulating synaptic membrane exocytosis 1)
- ODF2 (outer dense fiber of sperm tails 2)
- DOK3 (docking protein 3)
- GAB2 (GRB2 associated binding protein 2)
- CWC15 (CWC15 spliceosome associated protein)

Set: LRRK1
leucine-rich repeat kinase 1.  (NCBI Entrez Gene Database, 79705)
Link: http://www.ncbi.nlm.nih.gov/gene/79705
